ADNP2 (ADNP homeobox 2)
Homo sapiens, ChEA3 tissue library, colon

Content: genes co-expressed with the factor in samples of this tissue

Co-expressed genes (300):
NKRF, YRDC, CBX8, FOXD1, SMG8, DHX9, HASPIN, RBAK, ZBTB6, CRKL, CAMSAP1, ZNF324, GTF3C4, GCC1, EPOP, SLC39A6, UNC5A, CBARP, MED26, DUSP4, FBXO5, UBFD1, RRN3, TSSK5P, SOCS7,
EXOC8, ZNF184, FBXO45, PHF13, POLR2B, TWNK, ZIC5, ATP6V1E2, SDE2, TRIM37, TCEA1P4, ERCC6L, ETF1, ZKSCAN4, CCT2, EIF2S1, ZIC2, KCNT1, PRPF4, TCP1, ULBP3, ZNF670, RLF, WDCP, DDX21,
TMPRSS9, MIEF1, RPUSD2, MEX3D, OVGP1, ADO, ZNF597, ZNF263, KDM1A, ZNF35, DDN, CYB5D1, SERTAD2, NUP188, HSF2, KLHL15, PRDX1, PPAT, SMU1, SIRT1, ILF2, POLR3G, CILP2, AHCTF1, PLK4,
RANBP6, INTS2, SUPV3L1, RP11-253M7.3, MCM2, KTI12, PTPN11, XPO5, MATCAP2, TAF4B, SNIP1, GTF2H3, ZNF77, ZNF146, QSOX2, ELOVL3, NCAPG2, DUSP9, CDC25A, RHOQP1, YOD1, POLR1F, STIP1, HSP90AB1, PCGF6,
UTP18, CCT8, SNRNP48, UBE2O, DHX40, NCAPD3, ZNF281, PLD6, DIS3, CCNB3, FANCM, MAGEA2B, ABCE1, FOXK2, TMEM201, NCAPD2, EID2, UBE2FP3, WNT16, NUP133, ULBP1, PWP2, BYSL, POLR1B, NOL6,
EXOSC9, RPL22L1, RRP1B, GEMIN4, SUPT16H, NOC2L, NPM3, LRRC58, RPS6KB1, ZBTB11, CSNK2A1, RPA1, ELP1, NUP50, PARP1, RNF40, RP11-598P20.3, NXPH4, DBIL5P, RP11-573D15.1, CDT1, ELAC2, ZSCAN21, TRAP1, ZBTB39,
NUP153, CDCA2, CTU2, C4orf46, NOC3L, SMIM13, PFKM, HOMER1, LMNB2, RSL1D1, NKIRAS1, BRPF1, ZNF286A, DCTN4, RFC1, CCT6A, MTHFD1L, AMOTL2, MTHFD2, YWHAG, NIPA1, ZNF473, NOMO1, ABCF2, GAS2L3,
WDR43, PURB, EIF4A3, NUP93, MYC, SRSF1, ALYREF, SLC3A2, FOXD4, NUP58, ZNF367, WDHD1, DPY19L1, CYCSP10, UBQLN1, CPNE3, TICRR, GEMIN5, WDR3, ZNF317, POMGNT2, TEX10, PMAIP1, PRPS1P2, ADGRL1,
PBK, CCT6A2P, CD164L2, CCT4, YME1L1, OSBPL8, DDX47, COX6B1P5, PIP5K1A, NCAPG, PLK2, CBX2, ZNF24, NAA15, CCNT1, LRPPRC, ALKBH5, KIF14, IPO5, TBCD, SBNO1, RFWD3, TMED8, NUP98, RAD23B,
ORC1, METRN, SMARCC1, ATMIN, GZF1, TMX2P1, PDP1, XRN2, UHMK1, CDCA4, CAMK2N2, RAC3, PARP2, PHLDA1, ALKBH8, IMPDH2, CCNB1IP1, RBM27, POLR1E, ACTG1, WEE1, SELENOI, GRPEL1, ESF1, CNTF,
RTN4R, BTG3, STIL, RNMT, ZKSCAN2, RLIM, HBS1L, RACGAP1, DEPDC1B, SRSF2, TIMM17A, PGAM5, CKAP5, DNAAF5, ARPP19, ZNF689, CCSAP, ZKSCAN5, ARL13B, IARS1, UNG, RBBP5, CCNE1, MAK16, ZBTB5,
HAUS6, AUNIP, RBM12, UQCC4, SLBP, WDR75, EIF3D, BAG4, EEF2, TOMM20, EIF4B, CCT3, RPRD1A, MAGEA2, NUP160, ICE1, DDX28, THUMPD3, RIOK1, AC091180.1, ZNF8-ERVK3-1, DBF4, ARID3C, ZNF416, USP39
